Organism: Macaca mulatta
Source: Gene Ontology annotations
Aspect: biological process
Evidence codes: IEA electronic annotation

Genes annotated directly (1):
- SPN (sialophorin): involved in, IEA

Further genes annotated to more specific terms (28):
ABL1, ADAM10, ADAM17, AIF1, AIRE, APOD, APP, ASCL2, CCL5, CCR2, CD69, CXCL10, CXCL13, DOCK8, FADD, IL27RA, ITGB3, LRCH1, OXSR1, P4HB, PYCARD, RHOA, RIPK3, STK39, TMEM102,
TNFRSF14, WNK1, WNT5A

GO term: regulation of T cell migration
Any process that modulates the frequency, rate or extent of T cell migration.
Identifier: GO:2000404
Synonyms: regulation of T lymphocyte migration; regulation of T-cell migration; regulation of T-lymphocyte migration
Parent terms: is a regulation of lymphocyte migration
Regulates: regulates T cell migration
Child terms with annotated genes: regulation of T cell chemotaxis (10); negative regulation of T cell migration (4); positive regulation of T cell migration (21); regulation of T cell extravasation (4); regulation of thymocyte migration (2)
